# epithelial cell proliferation involved in prostate gland development (GO:0060767)

Organism: Mus musculus
Source: miEAA, GO Annotations indirect mature

microRNAs (28):
mmu-miR-669a-3p, mmu-miR-669o-3p, mmu-miR-26a-5p, mmu-miR-17-5p, mmu-miR-222-3p, mmu-miR-425-5p, mmu-miR-344e-3p, mmu-miR-200a-3p, mmu-miR-143-5p, mmu-miR-495-3p, mmu-miR-223-3p, mmu-miR-203-5p, mmu-miR-1192, mmu-miR-9-5p, mmu-miR-324-3p, mmu-miR-126a-5p, mmu-miR-690, mmu-miR-410-3p, mmu-miR-221-3p, mmu-miR-434-3p, mmu-miR-680, mmu-miR-344d-3p, mmu-miR-1912-3p, mmu-miR-669a-3-3p, mmu-miR-30e-5p,
mmu-miR-185-5p, mmu-miR-210-3p, mmu-miR-503-5p
